Organism: Homo sapiens
Source: GeneSigDB
Tissue: Brain
Study organism: Human
Platform: Clontech_Atlas_13K
Source paper: PMID 11156382, Table21

Genes (2):
EGFR, TIMP3

Signature: Brain_Huang00_6genes
Table 2. Genes detected only in low-grade astrocytomas by cDNA array *+++  >20000; ++  10000?20000; +  <10000. ~Percentage of cases with detectable level of mRNA.
